Organism: Homo sapiens
Source: ChEA3 tissue library, cervix
Content: genes co-expressed with the factor in samples of this tissue

Co-expressed genes (300):
TMEM41A, TRIML2, ZACN, TFAP4, NOS1AP, LINC02898, MASP2, RP11-77H9.1, MAST3, RDH16, CBFA2T2, FOXK1, CYP3A5, TTLL5, VPS53, SNX27, AP1M1, TIPE1, IBA57, NOL4L, TRIM41, CCDC88B, PCSK7, POPDC2, H2BC26,
SFI1, SHROOM1, GLRA1, ANKRD13D, CTD-2521M24.13, GNG3, NGEF, DHRS1, RBM20, AC005086.2, PAK5, CALHM1, GON4L, ABCD4, TLCD2, COLQ, ICA1L, GYG2P1, KLK2, CNGB1, TCEANC, MOGAT3, SARDH, PRR15L, RP11-1021N1.1,
ARHGAP44, ZNF284, CFAP157, RAB11FIP1, GLDN, PPARA, EMCN, F8A2, RBM23, MYH7B, ERBB3, MIGA1, TRIM67, METTL16, IRX2, SRSF4, OTUD7A, RAD54L2, KLF15, CTC1, DCLRE1C, FOXJ1, AC000367.1, PDILT, RPSAP6,
PCSK6, TSPOAP1, ADCY9, ARIH1, ZNF683, CDC42SE1, RP11-10O17.1, LTB4R, WNK2, CTD-2062F14.2, ZC2HC1C, TBR1, RP11-820K3.2, KAT7, ATP5MC2P4, RP11-638L3.4, DNAJB5P1, MYADML, HABP2, CT45A9, RP11-29H23.5, RP11-788M5.3, RNF5P1, OR2A2, CT45A8,
ZNF333, HMGN1P16, SCART1, DNASE1, ZBTB20, KRT18P36, BCLAF1P2, GAPDHP68, RP11-475E11.9, RP1-203P18.1, ZNF483, KLHL30, AC091493.1, RPS2P45, EXOSC6, RP11-325O24.5, GAK, ITGAD, AC008686.1, CBX3P9, DNAH2, ITPRIPL1, RNF168, SUZ12P1, RND2,
MYO3B, OPRK1, AC083899.1, SHANK1, ZNF385D, HTATSF1P1, RP11-350G24.2, ADRB1, CACNA1A, FOXB1, LIPC, SERAC1, FAM27E3, ZNF66, RP5-928E24.4, GNRHR2P1, PDLIM2, UBTFL11, EVPL, SLC38A9, HMGB3P24, ZNF514, ADAM5, KCNC4, ZNF792,
GCM1, RPS3AP46, LRRC4C, LRRC19, PPP1R12B, SIX3, GRIA4, AMER3, MTX1LP, PPIAL4G, PDE11A, CHD7, CELF5, AFMID, SLC22A2, CDKL1, CPEB1, ZC3H11D, PLCE1, ENPP1, ZNF496, AC002310.17, CD3G, RP11-362F19.2, LLNLF-187D8.1,
TPI1P1, RP11-484L7.1, SLC26A4, RPL7AP66, FBXW10B, CACNA1E, RP11-295B17.6, FOXP2, KCNT1, AARS2, ANKRD45, ZNF444, CACNA1D, RAB37, KLK7, RP11-266L9.1, SLCO1A2, MAPKAPK5, ADAMTS18, SYCP3, ZNF557, IL1RAPL1, MS4A10, GDF5, SPATA4,
PPIL6, CTD-3105H18.18, POU2F3, RP11-483G21.3, SLC25A48, SCRG1, CTD-2165H16.3, FADS3, PAX5, TRAPPC12, METRNL, VAMP2, ELAVL3, TVP23C, MICALL2, SRGAP1, MIR9-1HG, USF1, GPM6B, ASPRV1, SZT2, KCNMB4, MS4A4E, IL12RB1, DOK2,
PER2, FBXL17, CDH4, VWA5B1, GGT5, IPO8P1, NOL9, PCNX2, TMC7, SMPD3, NIFKP4, AACS, ZNF619, LETM1, GNPTAB, SYCE1L, HNF1B, PSG2, VPS37B, FAM234B, LRRC37A, TRMT44, ANK3, TRIM4, STARD9,
DCAKD, RP1-34L19.1, ADNP, FAM110D, PACS2, STK31, MED15P9, ABC7-42418200C9.1, SAMD12, RUNDC1, NUDT19, GPR35, AC074141.3, U2AF1L4, KICS2, RIPPLY3, LIPE, ZSWIM1, GARRE1, CNDP1, ACVR2B, KB-1980E6.2, HMGN1P14, SRGAP2B, TRIM72,
KLHDC1, ZNF286B, MMACHC, HNF4A, CCL26, RP11-345J4.3, GPLD1, RP11-288C17.1, DPP9, RIMKLBP1, ZNF200, ABC13-48559800H2.1, NUDT4B, NUDT4P2, FAM76A, ANKS4B, ZNF891, RHD, TPSB2, MAPKBP1, BTBD7P1, MAPK9, UBE2V2P4, GDPGP1, CERS4

Transcription factor: RREB1 (ras responsive element binding protein 1)
